Organism: Homo sapiens
Source: Harmonizome dataset NURSA Protein Complexes
Set type: protein complex
Association: protein-protein complex associations by identification of protein in complex recovered using IP-MS
Measurement: protein complex by immuno-precipitation followed by mass spectrometry

Genes (72):
- BUB1 (BUB1 mitotic checkpoint serine/threonine kinase)
- NUMA1 (nuclear mitotic apparatus protein 1)
- FLNB (filamin B)
- CDSN (corneodesmosin)
- MYH9 (myosin heavy chain 9)
- PKP1 (plakophilin 1)
- VIM (vimentin)
- DSN1 (DSN1 component of MIS12 kinetochore complex)
- RUVBL2 (RuvB like AAA ATPase 2)
- FLNA (filamin A)
- PARP1 (poly(ADP-ribose) polymerase 1)
- PCMT1 (protein-L-isoaspartate (D-aspartate) O-methyltransferase)
- BUB3 (BUB3 mitotic checkpoint protein)
- RAB33B (RAB33B, member RAS oncogene family)
- ACTL6A (actin like 6A)
- NDC80 (NDC80 kinetochore complex component)
- PKM (pyruvate kinase M1/2)
- HSPA5 (heat shock protein family A (Hsp70) member 5)
- HSPA6 (heat shock protein family A (Hsp70) member 6)
- EIF4A2 (eukaryotic translation initiation factor 4A2)
- ARG1 (arginase 1)
- HSPA2 (heat shock protein family A (Hsp70) member 2)
- LMNA (lamin A/C)
- TPI1 (triosephosphate isomerase 1)
- SERPINB12 (serpin family B member 12)
- HNRNPM (heterogeneous nuclear ribonucleoprotein M)
- NBAS (NBAS subunit of NRZ tethering complex)
- SMARCE1 (SWI/SNF related BAF chromatin remodeling complex subunit E1)
- EEF1A1 (eukaryotic translation elongation factor 1 alpha 1)
- CSTA (cystatin A)
- TUBB (tubulin beta class I)
- ZWINT (ZW10 interacting kinetochore protein)
- USP27X (ubiquitin specific peptidase 27 X-linked)
- TUBA1C (tubulin alpha 1c)
- NUF2 (NUF2 component of NDC80 kinetochore complex)
- PCBP2 (poly(rC) binding protein 2)
- CLTC (clathrin heavy chain)
- CCDC66 (coiled-coil domain containing 66)
- JAG2 (jagged canonical Notch ligand 2)
- TUBA3E (tubulin alpha 3e)
- HSPB1 (heat shock protein family B (small) member 1)
- AHNAK (AHNAK nucleoprotein)
- HSPA1B (heat shock protein family A (Hsp70) member 1B)
- MYO18A (myosin XVIIIA)
- POF1B (POF1B actin binding protein)
- FHL3 (four and a half LIM domains 3)
- HSPA8 (heat shock protein family A (Hsp70) member 8)
- FLG2 (filaggrin 2)
- HSP90AB1 (heat shock protein 90 alpha family class B member 1)
- RPS4X (ribosomal protein S4 X-linked)
- JUP (junction plakoglobin)
- RARS1 (arginyl-tRNA synthetase 1)
- LARS1 (leucyl-tRNA synthetase 1)
- GTF2I (general transcription factor IIi)
- FHL2 (four and a half LIM domains 2)
- SPC25 (SPC25 component of NDC80 kinetochore complex)
- TUBB6 (tubulin beta 6 class V)
- DSP (desmoplakin)
- ENO1 (enolase 1)
- DSG1 (desmoglein 1)
- NCCRP1 (NCCRP1, F-box associated domain containing)
- KNL1 (kinetochore scaffold 1)
- TUBB4B (tubulin beta 4B class IVb)
- CALML5 (calmodulin like 5)
- DDX49 (DEAD-box helicase 49)
- PMF1 (polyamine modulated factor 1)
- HNRNPU (heterogeneous nuclear ribonucleoprotein U)
- RTN4R (reticulon 4 receptor)
- SPC24 (SPC24 component of NDC80 kinetochore complex)
- SP1 (Sp1 transcription factor)
- HRNR (hornerin)
- LGALS3 (galectin 3)

Gene list: BL3453 (ZWINT)
